# epidermal cell fate specification

Organism: Canis lupus familiaris
Source: Gene Ontology annotations
Aspect: biological process
Evidence codes: ISS sequence or structural similarity

The process in which a cell becomes capable of differentiating autonomously into an epidermal cell in an environment that is neutral with respect to the developmental pathway; upon specification, the cell fate can be reversed.

Genes annotated directly (1):
- FOXI3 (forkhead box I3): involved in, ISS

Identifier: GO:0009957
Parent terms: is a cell fate specification; part of epidermal cell differentiation
